GO term: obsolete farnesyl diphosphate biosynthetic process, mevalonate pathway
Species: Candidozyma auris
Database: Gene Ontology annotations
Description: OBSOLETE. The pathway that converts acetate, in the form of acetyl-CoA, to farnesyl diphosphate (FPP) through a series of mevalonate intermediates. Farnesyl diphosphate is an important substrate for other essential pathways, such as biosynthesis of sterols.
Identifier: GO:0010142
Synonyms: farnesyl diphosphate anabolism, mevalonate pathway; farnesyl diphosphate formation, mevalonate pathway; farnesyl diphosphate synthesis, mevalonate pathway; isoprenoid pathway
Aspect: biological process
Evidence codes: IEA electronic annotation

Genes annotated directly (2):
- B9J08_004500: acts upstream of or within, IEA
- B9J08_000696: acts upstream of or within, IEA
